GO term: dolichyl-phosphate-mannose-protein mannosyltransferase activity
Species: Macaca mulatta
Database: Gene Ontology annotations
Description: Catalysis of the reaction: dolichyl phosphate D-mannose + protein = dolichyl phosphate + O-D-mannosylprotein.
Identifier: GO:0004169
Synonyms: dolichyl-phosphate-mannose-protein O-mannosyltransferase activity; protein O-mannosyltransferase activity
Parent terms: is a mannosyltransferase activity; is a catalytic activity, acting on a protein
Aspect: molecular function
Evidence codes: IBA biological aspect of ancestor; IEA electronic annotation

Genes annotated directly (2):
- POMT2 (protein O-mannosyltransferase 2): enables, IEA; IBA
- POMT1 (protein O-mannosyltransferase 1): enables, IBA; IEA | contributes to, IEA

Genes annotated directly: enables, IEA (5):
TMEM260, TMTC1, TMTC2, TMTC3, TMTC4
